trachoma
Rattus norvegicus, Alliance of Genome Resources disease annotations

A commensal bacterial infectious disease that results in infection located in eye, has material basis in Chlamydia trachomatis (A, B, Ba and C serovars), which is transmitted by contact with eye discharge from the infected person and transmitted by congenital method. The infection causes eyelid to turn inward which makes eyelashes to scratch the cornea.

Identifier: DOID:11265
Synonyms: active stage trachoma; Egyptian ophthalmia; trachoma dubium; trachomas
Parent terms: is a commensal bacterial infectious disease; is a corneal disease; is a chlamydia; is a bacterial conjunctivitis
Evidence codes: IEA electronic annotation

Associated genes (15):
- Col1a1 (collagen type I alpha 1 chain): marker via orthology, IEA based on COL1A1 (Hsa)
- H2-m10.6l (histocompatibility 2, M region locus 10.6 like): implicated via orthology, IEA based on HLA-B (Hsa)
- Il10 (interleukin 10): marker via orthology, IEA based on IL10 (Hsa) | implicated via orthology, IEA based on IL10 (Hsa)
- Il17a (interleukin 17A): marker via orthology, IEA based on IL17A (Hsa)
- RT1-A1 (RT1 class Ia, locus A1): implicated via orthology, IEA based on HLA-B (Hsa)
- RT1-A2 (RT1 class Ia, locus A2): implicated via orthology, IEA based on HLA-B (Hsa)
- RT1-CE1 (RT1 class I, locus1): implicated via orthology, IEA based on HLA-B (Hsa)
- RT1-CE11 (RT1 class I, locus CE11): implicated via orthology, IEA based on HLA-B (Hsa)
- RT1-CE14 (RT1 class I, locus CE14): implicated via orthology, IEA based on HLA-B (Hsa)
- RT1-CE16 (RT1 class I, locus CE16): implicated via orthology, IEA based on HLA-B (Hsa)
- RT1-CE2 (RT1 class I, locus CE2): implicated via orthology, IEA based on HLA-B (Hsa)
- RT1-M10-ps4 (RT1 class I, locus M10, pseudogene 4): implicated via orthology, IEA based on HLA-B (Hsa)
- RT1-M2 (RT1 class Ib, locus M2): implicated via orthology, IEA based on HLA-B (Hsa)
- RT1-S3 (RT1 class Ib, locus S3): implicated via orthology, IEA based on HLA-B (Hsa)
- Tnf (tumor necrosis factor): implicated via orthology, IEA based on TNF (Hsa)
